Set: cell fate specification (GO:0001708)
Species: Drosophila melanogaster
Database: FlyEnrichr library GO Biological Process GeneRIF Predicted zscore
Set type: genes predicted for the term from their co-expression with genes already linked to it

Genes (68):
- dlg1 (discs large 1)
- Zyx (Zyxin)
- ogre (optic ganglion reduced)
- Wnt5 (Wnt oncogene analog 5)
- ec (echinus)
- ed (echinoid)
- pum (pumilio)
- jing (jing)
- B-H1 (BarH1)
- Dad (Daughters against dpp)
- fz2 (frizzled 2)
- Schip1 (Schwannomin interacting protein 1)
- Pka-C1 (Protein kinase, cAMP-dependent, catalytic subunit 1)
- spen (split ends)
- sd (scalloped)
- Sema1a (Semaphorin 1a)
- emc (extra macrochaetae)
- esn (espinas)
- gogo (golden goal)
- trn (tartan)
- Eip75B (Ecdysone-induced protein 75B)
- Cirl (Calcium-independent receptor for alpha-latrotoxin)
- Sxl (Sex lethal)
- heph (hephaestus)
- noc (no ocelli)
- dally (division abnormally delayed)
- Eph (Eph receptor tyrosine kinase)
- sano (serrano)
- Nrg (Neuroglian)
- dac (dachshund)
- ths (thisbe)
- Mkp3 (Mitogen-activated protein kinase phosphatase 3)
- toy (twin of eyeless)
- Psi (P-element somatic inhibitor)
- mle (maleless)
- Toll-7 (Toll-7)
- TBPH (TAR DNA-binding protein-43 homolog)
- so (sine oculis)
- RhoGAPp190 (Rho GTPase activating protein p190)
- CadN (Cadherin-N)
- robo1 (roundabout 1)
- drl (derailed)
- ab (abrupt)
- Cap-H2 (Chromosome associated protein H2)
- elav (embryonic lethal abnormal vision)
- PlexB (Plexin B)
- stan (starry night)
- Lar (Leukocyte-antigen-related-like)
- RabX4 (RabX4)
- aPKC (atypical protein kinase C)
- chn (charlatan)
- wnd (wallenda)
- tara (taranis)
- ewg (erect wing)
- nkd (naked cuticle)
- AGO1 (Argonaute-1)
- Rbfox1 (RNA-binding Fox protein 1)
- Fak (Focal adhesion kinase)
- comm (commissureless)
- Galphao (G protein alpha subunit o)
- Ten-a (Tenascin accessory)
- Sema2b (Semaphorin 2b)
- S6kII (Ribosomal protein S6 kinase II)
- wdb (widerborst)
- pan (pangolin)
- Nrx-IV (Neurexin IV)
- hbs (hibris)
- tow (target of wingless)
